# nucleobase-containing compound kinase activity

Organism: Xenopus laevis
Source: Gene Ontology annotations
Aspect: molecular function
Evidence codes: IEA electronic annotation

Catalysis of the transfer of a phosphate group, usually from ATP or GTP, to a nucleobase, nucleoside, nucleotide or polynucleotide substrate.

Genes annotated directly: enables, IEA (13):
ak8.L ak7.S ak1.S ak4.L ak2.L ak4.S ak5.S ak3.S ak2.S cmpk1.L ak3.L ak1.L cmpk1.S

Further genes annotated to more specific terms (38):
dck.S, ak6.L, dguok.L, nme4.S, nme7.S, cmpk2.S, nme6.L, nt5c2.L, uck2.S, nme7.L, tk1.L, uck1.S, nme2.L, tk2.S, nme3.S, dck.1l.L, nme2.S, nt5dc4.L, tpd52.L, dtymk.S, uck2.L, clp1.L, nme6.S, uckl1.L, nme5.L,
nme3.L, nme4.L, guk1.S, guk1.L, nol9.L, nme9.L, pnkp.S, cmpk2.L, adk.S, ak6.S, uckl1b.S, dck.2.L, dck.L

Identifier: GO:0019205
Parent terms: is a kinase activity
Child terms with annotated genes: nucleoside diphosphate kinase activity (18); deoxynucleoside kinase activity (8); nucleoside kinase activity (6); nucleoside triphosphate adenylate kinase activity (4); deoxynucleoside phosphate kinase activity, ATP as phosphate donor (6); nucleoside monophosphate kinase activity (17); nucleoside phosphotransferase activity (2); polynucleotide 5'-hydroxyl-kinase activity (3)
